GO term: reflex
Species: Macaca mulatta
Database: Gene Ontology annotations
Description: An automatic response to a stimulus beginning with a nerve impulse from a receptor and ending with the action of an effector such as a gland or a muscle. Signaling never reaches a level of consciousness.
Identifier: GO:0060004
Parent terms: is a response to external stimulus
Child terms with annotated genes: vestibular reflex (2); righting reflex (1); milk ejection reflex (1); pilomotor reflex (2); sneeze reflex (2)
Aspect: biological process
Evidence codes: IEA electronic annotation

Genes annotated directly (1):
- SCN11A (sodium voltage-gated channel alpha subunit 11): involved in, IEA

Further genes annotated to more specific terms (8):
ADRA1A, HPN, NMB, NMBR, OXTR, SHANK1, TMC1, TMC2
